Phenotype: Blepharophimosis
Organism: Homo sapiens
Source: Human Phenotype Ontology gene annotations
A fixed reduction in the vertical distance between the upper and lower eyelids with short palpebral fissures.
Identifier: HP:0000581
Synonyms: Decreased width of palpebral fissure; Narrow opening between the eyelids
Parent terms: is a Abnormal size of the palpebral fissures
Child terms with annotated genes: Palpebral fissure narrowing on adduction (2); Unilateral narrow palpebral fissure (3)

Genes with this phenotype in their diseases (138):
- ALG14 (ALG14 UDP-N-acetylglucosaminyltransferase subunit): myopathy, epilepsy, and progressive cerebral atrophy (OMIM:619036, 2/5)
- ALX4 (ALX homeobox 4): frontonasal dysplasia with alopecia and genital anomaly (OMIM:613451, 2/2)
- ANK1 (ankyrin 1): 8p11.2 deletion syndrome (ORPHA:251066, occasional)
- ATP6V1A (ATPase H+ transporting V1 subunit A): autosomal recessive cutis laxa type 2D (OMIM:617403, 1/3)
- ATP6V1E1 (ATPase H+ transporting V1 subunit E1): autosomal recessive cutis laxa type 2C (OMIM:617402, 2/2)
- ATR (ATR checkpoint kinase): Seckel syndrome 1 (OMIM:210600)
- ATXN7L3 (ataxin 7 like 3): Harel-Tora neurodevelopmental syndrome (OMIM:621377, 2/9)
- BAZ1B (bromodomain adjacent to zinc finger domain 1B): Williams syndrome (ORPHA:904, very frequent)
- BCL11A (BCL11 transcription factor A): 2p15p16.1 microdeletion syndrome (ORPHA:261349, very frequent)
- BCOR (BCL6 corepressor): microphthalmia, syndromic 2 (OMIM:300166)
- BCR (BCR activator of RhoGEF and GTPase): Distal 22q11.2 microdeletion syndrome (ORPHA:261330, occasional)
- BRCA1 (BRCA1 DNA repair associated): Fanconi anemia, complementation group S (OMIM:617883)
- BRPF1 (bromodomain and PHD finger containing 1): Distal deletion 3p syndrome (ORPHA:1620, occasional)
- BUD23 (BUD23 rRNA methyltransferase and ribosome maturation factor): Williams syndrome (ORPHA:904, very frequent)
- CDK13 (cyclin dependent kinase 13): congenital heart defects, dysmorphic facial features, and intellectual developmental disorder (OMIM:617360, 1/7)
- CEP152 (centrosomal protein 152): Seckel syndrome 5 (OMIM:613823, 3/8)
- CEP57 (centrosomal protein 57): mosaic variegated aneuploidy syndrome 2 (OMIM:614114, 1/1)
- CHN1 (chimerin 1): Duane retraction syndrome (ORPHA:233, frequent)
- CLIP2 (CAP-Gly domain containing linker protein 2): Williams syndrome (ORPHA:904, very frequent)
- COLEC10 (collectin subfamily member 10): 3MC syndrome 3 (OMIM:248340, 6/7); 3MC syndrome (ORPHA:293843, frequent)
- COLEC11 (collectin subfamily member 11): 3MC syndrome 2 (OMIM:265050); 3MC syndrome (ORPHA:293843, frequent)
- CREBBP (CREB binding lysine acetyltransferase): Menke-Hennekam syndrome 1 (OMIM:618332, 10/24)
- CRKL (CRK like proto-oncogene, adaptor protein): Distal 22q11.2 microdeletion syndrome (ORPHA:261330, occasional)
- CTCF (CCCTC-binding factor): CTCF-related neurodevelopmental disorder (OMIM:615502, 1/46)
- CUL4B (cullin 4B): X-linked intellectual disability, Cabezas type (ORPHA:85293, frequent)
- DACT1 (dishevelled binding antagonist of beta catenin 1): Townes-Brocks syndrome (ORPHA:857, occasional)
- DCHS1 (dachsous cadherin-related 1): van Maldergem syndrome 1 (OMIM:601390); Cerebrofacioarticular syndrome (ORPHA:314679, occasional)
- DDR2 (discoidin domain receptor tyrosine kinase 2): warburg-cinotti syndrome (OMIM:618175)
- DGCR2 (DiGeorge syndrome critical region gene 2): velocardiofacial syndrome (OMIM:192430)
- DGCR6 (DiGeorge syndrome critical region gene 6): velocardiofacial syndrome (OMIM:192430)
- DGCR8 (DGCR8 microprocessor complex subunit): velocardiofacial syndrome (OMIM:192430)
- DLK1 (delta like non-canonical Notch ligand 1): Kagami-Ogata syndrome due to paternal uniparental disomy of chromosome 14 (ORPHA:96334, occasional)
- DNAJC30 (DnaJ heat shock protein family (Hsp40) member C30): Williams syndrome (ORPHA:904, very frequent)
- DNMT3A (DNA methyltransferase 3 alpha): Tatton-Brown-Rahman overgrowth syndrome (OMIM:615879)
- DOT1L (DOT1 like histone lysine methyltransferase): Nil-Deshwar neurodevelopmental syndrome (OMIM:621265, 1/9)
- EIF4H (eukaryotic translation initiation factor 4H): Williams syndrome (ORPHA:904, very frequent)
- ELN (elastin): Williams syndrome (ORPHA:904, very frequent); Williams-Beuren syndrome (OMIM:194050, frequent)
- EMILIN1 (elastin microfibril interfacer 1): arterial tortuosity-bone fragility syndrome (OMIM:620908, 1/6)
- EP300 (EP300 lysine acetyltransferase): Menke-Hennekam Syndrome 2 (OMIM:618333, 1/2)
- ERCC1 (ERCC excision repair 1, endonuclease non-catalytic subunit): cerebrooculofacioskeletal syndrome 4 (OMIM:610758, 1/1)
- ERCC6 (ERCC excision repair 6, chromatin remodeling factor): cerebrooculofacioskeletal syndrome 1 (OMIM:214150)
- ESS2 (ess-2 spliceosome associated protein): velocardiofacial syndrome (OMIM:192430)
- FANCD2 (FA complementation group D2): Fanconi anemia complementation group D2 (OMIM:227646, 1/29)
- FAT4 (FAT atypical cadherin 4): Hennekam lymphangiectasia-lymphedema syndrome 2 (OMIM:616006, 6/9); Cerebrofacioarticular syndrome (ORPHA:314679, occasional); van Maldergem syndrome 2 (OMIM:615546)
- FKBP6 (FKBP prolyl isomerase family member 6 (inactive)): Williams syndrome (ORPHA:904, very frequent)
- FOXG1 (forkhead box G1): FOXG1 syndrome due to 14q12 microdeletion (ORPHA:261144, frequent)
- FOXL2 (forkhead box L2): Blepharophimosis-ptosis-epicanthus inversus syndrome plus (ORPHA:572333, very frequent); blepharophimosis, ptosis, and epicanthus inversus syndrome (OMIM:110100, 9/9)
- FOXP1 (forkhead box P1): FOXP1 Syndrome (ORPHA:391372, occasional)
- GATAD2B (GATA zinc finger domain containing 2B): severe intellectual disability-poor language-strabismus-grimacing face-long fingers syndrome (OMIM:615074)
- GJA1 (gap junction protein alpha 1): oculodentodigital dysplasia (OMIM:164200)
- GPC6 (glypican 6): autosomal recessive omodysplasia (OMIM:258315)
- GPKOW (G-patch domain and KOW motifs): Lethal intrauterine growth restriction-cortical malformation-congenital contractures syndrome (ORPHA:2570, occasional)
- GTF2I (general transcription factor IIi): Williams syndrome (ORPHA:904, very frequent)
- GTF2IRD1 (GTF2I repeat domain containing 1): Williams syndrome (ORPHA:904, very frequent)
- GTF2IRD2 (GTF2I repeat domain containing 2): Williams syndrome (ORPHA:904, very frequent)
- HDAC4 (histone deacetylase 4): 2q37 microdeletion syndrome (OMIM:600430)
- HHAT (hedgehog acyltransferase): Chondrodysplasia-difference of sex development syndrome (ORPHA:1422, frequent)
- HNRNPH1 (heterogeneous nuclear ribonucleoprotein H1): neurodevelopmental disorder with craniofacial dysmorphism and skeletal defects (OMIM:620083, 1/1)
- HSPG2 (heparan sulfate proteoglycan 2): Schwartz-Jampel syndrome type 1 (OMIM:255800, 1/3); Schwartz-Jampel syndrome (ORPHA:800, frequent)
- HUWE1 (HECT, UBA and WWE domain containing E3 ubiquitin protein ligase 1): intellectual developmental disorder, X-linked, syndromic, Turner type (OMIM:309590, 12/21)
- IKZF2 (IKAROS family zinc finger 2): ICHAD syndrome (OMIM:621234, 1/1)
- IRX5 (iroquois homeobox 5): craniofacial dysplasia - osteopenia syndrome (OMIM:611174, 2/2)
- KANSL1 (KAT8 regulatory NSL complex subunit 1): Koolen-de Vries syndrome (OMIM:610443, 8/22)
- KAT6B (lysine acetyltransferase 6B): blepharophimosis - intellectual disability syndrome, SBBYS type (OMIM:603736); Blepharophimosis-intellectual disability syndrome, SBBYS type (ORPHA:3047, very frequent)
- KCNJ2 (potassium inwardly rectifying channel subfamily J member 2): Andersen-Tawil syndrome (OMIM:170390)
- KCTD1 (potassium channel tetramerization domain containing 1): scalp-ear-nipple syndrome (OMIM:181270, occasional)
- KMT2A (lysine methyltransferase 2A): Wiedemann-Steiner syndrome (OMIM:605130)
- KRAS (KRas proto-oncogene, GTPase): Oculoectodermal syndrome (ORPHA:3339, frequent)
- LIMK1 (LIM domain kinase 1): Williams syndrome (ORPHA:904, very frequent)
- MAFB (MAF bZIP transcription factor B): Duane retraction syndrome (ORPHA:233, frequent)
- MAPK1 (mitogen-activated protein kinase 1): Distal 22q11.2 microdeletion syndrome (ORPHA:261330, occasional)
- MAPRE2 (microtubule associated protein RP/EB family member 2): skin creases, congenital symmetric circumferential, 2 (OMIM:616734, occasional)
- MASP1 (MBL associated serine protease 1): 3MC syndrome 1 (OMIM:257920, 3/9); 3MC syndrome (ORPHA:293843, frequent)
- MCTP2 (multiple C2 and transmembrane domain containing 2): Distal deletion 15q syndrome (ORPHA:1596, frequent)
- MECP2 (methyl-CpG binding protein 2): Proximal Xq28 duplication syndrome (ORPHA:1762, very frequent)
- MED12 (mediator complex subunit 12): blepharophimosis - intellectual disability syndrome, MKB type (OMIM:300895, 5/5); Blepharophimosis-intellectual disability syndrome, MKB type (ORPHA:293707, frequent)
- MEG3 (maternally expressed 3): Kagami-Ogata syndrome due to paternal uniparental disomy of chromosome 14 (ORPHA:96334, occasional)
- METTL27 (methyltransferase like 27): Williams syndrome (ORPHA:904, very frequent)
- MLXIPL (MLX interacting protein like): Williams-Beuren syndrome (OMIM:194050, frequent)
- MOGS (mannosyl-oligosaccharide glucosidase): MOGS-congenital disorder of glycosylation (OMIM:606056)
- MUSK (muscle associated receptor tyrosine kinase): fetal akinesia deformation sequence 1 (OMIM:208150)
- MYCN (MYCN proto-oncogene, bHLH transcription factor): Feingold syndrome type 1 (OMIM:164280)
- MYH3 (myosin heavy chain 3): Freeman-Sheldon syndrome (OMIM:193700)
- MYL11 (myosin light chain 11): arthrogryposis, distal, type 1C (OMIM:619110, 1/15)
- NCF1 (neutrophil cytosolic factor 1): Williams syndrome (ORPHA:904, very frequent)
- NFIB (nuclear factor I B): macrocephaly, acquired, with impaired intellectual development (OMIM:618286)
- NSUN2 (NOP2/Sun RNA methyltransferase 2): intellectual developmental disorder, autosomal recessive 5 (OMIM:611091, occasional)
- ODC1 (ornithine decarboxylase 1): neurodevelopmental disorder with alopecia and brain abnormalities (OMIM:619075, 1/4); Global developmental delay-alopecia-macrocephaly-facial dysmorphism-structural brain anomalies syndrome (ORPHA:544488, occasional)
- ORC1 (origin recognition complex subunit 1): Meier-Gorlin syndrome 1 (OMIM:224690)
- PAX3 (paired box 3): Craniofacial-deafness-hand syndrome (ORPHA:1529, very frequent); Waardenburg syndrome type 1 (OMIM:193500); Waardenburg syndrome type 3 (ORPHA:896, very frequent); 1 more
- PHF6 (PHD finger protein 6): Borjeson-Forssman-Lehmann syndrome (ORPHA:127, frequent); Borjeson-Forssman-Lehmann syndrome (OMIM:301900)
- PIEZO2 (piezo type mechanosensitive ion channel component 2): Marden-Walker syndrome (OMIM:248700); Marden-Walker syndrome (ORPHA:2461, very frequent); arthrogryposis- oculomotor limitation-electroretinal anomalies syndrome (OMIM:108145, 1/3)
- PRIM1 (DNA primase subunit 1): primordial dwarfism-immunodeficiency-lipodystrophy syndrome (OMIM:620005, 5/5)
- RAB18 (RAB18, member RAS oncogene family): Warburg micro syndrome 3 (OMIM:614222)
- RBMX (RNA binding motif protein X-linked): intellectual developmental disorder, X-linked, syndromic, Shashi type (OMIM:300238, 7/7); X-linked intellectual disability, Shashi type (ORPHA:85286, very frequent)
- RBSN (rabenosyn, RAB effector): congenital myelofibrosis with anemia, neutropenia, developmental delay, and ocular abnormalities (OMIM:620939, 3/3)
- RECQL4 (RecQ like helicase 4): rapadilino syndrome (OMIM:266280)
- REL (REL proto-oncogene, NF-kB subunit): 2p15p16.1 microdeletion syndrome (ORPHA:261349, very frequent)
- RERE (arginine-glutamic acid dipeptide repeats): neurodevelopmental disorder with or without anomalies of the brain, eye, or heart (OMIM:616975, 1/10); RERE-related neurodevelopmental syndrome (ORPHA:494344, occasional)
- RFC2 (replication factor C subunit 2): Williams syndrome (ORPHA:904, very frequent)
- RIPK4 (receptor interacting serine/threonine kinase 4): Bartsocas-Papas syndrome 1 (OMIM:263650, 3/4)
- RNU4-2 (RNA, U4 small nuclear 2): neurodevelopmental disorder with hypotonia, brain anomalies, distinctive facies, and absent language (OMIM:620851, 15/52)
- RTL1 (retrotransposon Gag like 1): Kagami-Ogata syndrome due to paternal uniparental disomy of chromosome 14 (ORPHA:96334, occasional)
- SALL1 (spalt like transcription factor 1): Townes-Brocks syndrome (ORPHA:857, occasional)
- SALL4 (spalt like transcription factor 4): Duane retraction syndrome (ORPHA:233, frequent)
- SCARF2 (scavenger receptor class F member 2): Van den Ende-Gupta syndrome (ORPHA:2460, very frequent); van den Ende-Gupta syndrome (OMIM:600920, 10/10)
- SEPTIN9 (septin 9): amyotrophic neuralgia (OMIM:162100)
- SETD5 (SET domain containing 5): Distal deletion 3p syndrome (ORPHA:1620, occasional)
- SF3B2 (splicing factor 3b subunit 2): craniofacial microsomia 1 (OMIM:164210)
- SLC2A10 (solute carrier family 2 member 10): Arterial tortuosity syndrome (ORPHA:3342, occasional); arterial tortuosity syndrome (OMIM:208050)
- SLC6A1 (solute carrier family 6 member 1): Proximal 3p25.3 microdeletion syndrome (ORPHA:435638, occasional)
- SLC6A11 (solute carrier family 6 member 11): Proximal 3p25.3 microdeletion syndrome (ORPHA:435638, occasional)
- SLX4 (SLX4 structure-specific endonuclease subunit): Fanconi anemia complementation group P (OMIM:613951, occasional)
- SMAD4 (SMAD family member 4): Myhre syndrome (OMIM:139210); Myhre syndrome (ORPHA:2588, frequent)
- SMARCA2 (SWI/SNF related BAF chromatin remodeling complex subunit ATPase 2): blepharophimosis-impaired intellectual development syndrome (OMIM:619293, 14/14); Nicolaides-Baraitser syndrome (ORPHA:3051, frequent)
- SMO (smoothened, frizzled class receptor): Curry-Jones syndrome (OMIM:601707)
- SMOC1 (SPARC related modular calcium binding 1): Microphthalmia with limb anomalies (ORPHA:1106, very frequent); microphthalmia with limb anomalies (OMIM:206920)
- SOX9 (SRY-box transcription factor 9): campomelic dysplasia (OMIM:114290)
- STAC3 (SH3 and cysteine rich domain 3): Bailey-Bloch congenital myopathy (OMIM:255995)
- STRA6 (signaling receptor and transporter of retinol STRA6): microphthalmia, syndromic 9 (OMIM:601186, 2/3)
- STX1A (syntaxin 1A): Williams syndrome (ORPHA:904, very frequent)
- TBL1XR1 (TBL1X/Y related 1): Pierpont syndrome (OMIM:602342)
- TBL2 (transducin beta like 2): Williams syndrome (ORPHA:904, very frequent)
- TBX1 (T-box transcription factor 1): DiGeorge syndrome (OMIM:188400); velocardiofacial syndrome (OMIM:192430)
- TBX15 (T-box transcription factor 15): Pelviscapular dysplasia (ORPHA:93333, frequent); pelviscapular dysplasia (OMIM:260660)
- TLK2 (tousled like kinase 2): intellectual developmental disorder, autosomal dominant 57 (OMIM:618050, 1/2)
- TMEM270 (transmembrane protein 270): Williams syndrome (ORPHA:904, very frequent)
- TP63 (tumor protein p63): ectrodactyly, ectodermal dysplasia, and cleft lip-palate syndrome 3 (OMIM:604292)
- TRAF7 (TNF receptor associated factor 7): cardiac, facial, and digital anomalies with developmental delay (OMIM:618164, 33/42)
- TUBB (tubulin beta class I): skin creases, congenital symmetric circumferential, 1 (OMIM:156610, 1/3)
- TXNL4A (thioredoxin like 4A): choanal atresia-hearing loss-cardiac defects-craniofacial dysmorphism syndrome (OMIM:608572)
- UBE3B (ubiquitin protein ligase E3B): oculocerebrofacial syndrome, Kaufman type (OMIM:244450, 4/4); Oculocerebrofacial syndrome, Kaufman type (ORPHA:2707, frequent)
- UGDH (UDP-glucose 6-dehydrogenase): developmental and epileptic encephalopathy, 84 (OMIM:618792)
- VPS37D (VPS37D subunit of ESCRT-I): Williams syndrome (ORPHA:904, very frequent)
- WDR35 (WD repeat domain 35): cranioectodermal dysplasia 2 (OMIM:613610)
- XPO1 (exportin 1): 2p15p16.1 microdeletion syndrome (ORPHA:261349, very frequent)
- ZFX (zinc finger protein X-linked): intellectual developmental disorder, X-linked, syndromic 37 (OMIM:301118, 1/18)
- ZMPSTE24 (zinc metallopeptidase STE24): restrictive dermopathy 1 (OMIM:275210)

Further genes annotated to more specific terms (1):
RHOA
